Organism: Homo sapiens
Source: Harmonizome dataset Pathway Commons Protein-Protein Interactions
Set type: interacting protein
Association: protein-protein associations from low-throughput or high-throughput protein-protein interaction data
Measurement: association by data aggregation

Genes (32):
SNTB2, DLG2, NOS3, STUB1, MPP2, DLG3, DLG4, PALS2, HSP90AA1, PRKG1, DLG1, ERBIN, PATJ, UBC, PRKG2, SNTA1, PXDC1, AKT1, HSPA4, SLC20A1, CADM1, PALS1, MPP7, CALM1, CASK,
EPB41L2, NOS2, GUCY1B1, PIP4K2B, MPDZ, LIN7A, NOS1

Gene set: GUCY1A2
guanylate cyclase 1, soluble, alpha 2. Soluble guanylate cyclases are heterodimeric proteins that catalyze the conversion of GTP to 3',5'-cyclic GMP and pyrophosphate. The protein encoded by this gene is an alpha subunit of this complex and it interacts with a beta subunit to form the guanylate cyclase enzyme, which is activated by nitric oxide. Two transcript variants encoding different isoforms have been found for this gene. [provided by RefSeq, Jan 2012] (NCBI Entrez Gene Database, 2977)
Link: http://www.ncbi.nlm.nih.gov/gene/2977
